# D-502MG

Organism: Homo sapiens
Source: Harmonizome dataset COSMIC Cell Line Gene Mutation Profiles
Set type: cell line
Association: gene-cell line associations by mutation of gene in cell line
Measurement: gene mutation by data aggregation

Genes (288):
CLPTM1L, UBE2J1, PRR5, FRMD5, SLC44A4, AREG, PKDREJ, PDE6A, CYP39A1, CEP97, WIPF1, CTTNBP2, UBR2, WDR33, IRF2BPL, ECHDC2, HMGXB4, TIGD3, DSG1, ZNF471, DDAH1, DNAH10, REV3L, NAA60, GNL2,
ABCB9, NOS2, RAPGEF6, ATRNL1, ELOA, PTPN6, SLC33A1, DAB2, ZNF804A, NOVA1, EXT2, SYNE2, POTEI, TULP4, LRIT2, ABCA1, GPR156, KIR3DL1, TYR, STARD9, ADAM29, MSS51, FBXO22, CASZ1, ZIK1,
PLD3, DNAJA3, USP45, FRYL, RNF10, OR10C1, CACNA1E, RCC2, HTR1D, AGBL4, ERICH1, NECTIN2, TTN, PLEKHG3, VPS4A, ITGB2, PKD1L1, DIAPH3, ZNF252P, CHAT, SDK1, TANC1, MCM3AP, ANKS1A, TEAD4,
SMARCC2, TLK2, NAALADL2, MYH2, PPP2R2C, PBOV1, PRP4K, DNAJC11, CD1E, MYLIP, TCP10L2, HELT, GOLGA6C, ZNF528, PIGU, SDAD1, DNAH17, PALM2AKAP2, ITGBL1, ARHGAP15, WDFY4, EPS8L2, TRIM42, LRP11, SERINC2,
KANK4, RBM15, MUC17, PASK, SSH2, LCE2A, DPEP3, TRAPPC9, POTEJ, AICDA, TRIM9, CPA6, PFKFB3, PARL, PNKD, MLLT10, SLC26A9, PCDH11X, ANKRD36C, AKR1B1, PBLD, GH2, ZFYVE9, LMX1B, KHDC1L,
TMEM225, POFUT2, PDE1C, MYO5B, MYH3, NBEAL2, SNF8, PCDH15, UGT2B17, PFKP, TEX10, FARP2, BCL6B, IRAG2, PAPLN, ZC3HC1, TIAM2, OR5AU1, TPM4, CCNYL1, CALCR, POU6F2, RAB3GAP2, ZNF366, ABCA13,
UTRN, PROM2, ZNF576, MDGA1, ZAN, ELK4, DOCK9, LIPC, ABCA12, AHNAK2, VWCE, LRRN3, TGS1, XXYLT1, ABCC9, CTTN, MYT1, LRRK2, NCKIPSD, RBM23, APOB, HLA-DQB1, MDC1, CALML3, KIF20A,
PSMD5, HLA-B, OS9, FNDC1, RNF43, TMEM87B, FEN1, RBMS3, SLFN12, TMPRSS11B, WASHC4, AMPH, ATP6V0A4, MAGEC1, TENM2, MAP1A, SLC5A8, CARD9, MKI67, MROH2B, IP6K3, RIMBP2, ZNF219, GATB, ULK4,
MICAL3, TRPA1, BOD1L1, ZC3H14, RASL11A, AMER3, OPHN1, CSPG4, LRP1, KCNA1, CUX1, GCKR, EHBP1L1, EIF3CL, OVCH1, ZNF680, OR10A2, ANKRD7, ETNK2, MEI1, NF1, LMO7, HIVEP2, PIK3CG, LNX2,
KIAA1671, PRRC2C, HSD17B7, FBN2, TOX2, ZSCAN5C, HOMER1, KDM4B, PPP6R2, FLNB, CFAP58, ENO2, LPA, PLXNA4, NCDN, GAS6, VPS13A, COL14A1, PRKDC, PDE11A, DNAI1, MYT1L, KCNK13, ANO3, POM121C,
SULT1E1, MATN2, TTK, YARS2, CPA2, SLC2A11, MNX1, GBE1, MRE11, NET1, PLXNB3, EPB41L4A, ENPP7, KIAA1217, LMTK2, CLEC1B, CLSTN3, MS4A14, BOK, CYP20A1, APOBEC1, KCNE1, ADAM12, DDX12P, GALNT10,
ZNF267, RMDN1, THSD7A, KIF26A, USP54, RAB35, MAN1C1, LOXL3, TBC1D1, OR14A2, SLC6A11, CALR, MYOM2
